NEK7 (NIMA related kinase 7)
Homo sapiens, KEA3, mentha library

Content: binding partners from mentha

Interacting proteins (26):
- ZNF669 (zinc finger protein 669)
- PLK1 (polo like kinase 1)
- WDR35 (WD repeat domain 35)
- IFT122 (intraflagellar transport 122)
- NEK8 (NIMA related kinase 8)
- LLGL2 (LLGL scribble cell polarity complex component 2)
- ANKS3 (ankyrin repeat and sterile alpha motif domain containing 3)
- ZNF214 (zinc finger protein 214)
- NFATC1 (nuclear factor of activated T cells 1)
- NEK6 (NIMA related kinase 6)
- WDR19 (WD repeat domain 19)
- DYNLL1 (dynein light chain LC8-type 1)
- NEK9 (NIMA related kinase 9)
- GPR107 (G protein-coupled receptor 107)
- ANKS6 (ankyrin repeat and sterile alpha motif domain containing 6)
- PTPN21 (protein tyrosine phosphatase non-receptor type 21)
- P4HB (prolyl 4-hydroxylase subunit beta)
- CBS (cystathionine beta-synthase)
- LAMP3 (lysosome associated membrane protein 3)
- RREB1 (ras responsive element binding protein 1)
- EML4 (EMAP like 4)
- SLC39A9 (solute carrier family 39 member 9)
- SCYL1 (SCY1 like pseudokinase 1)
- P4HA2 (prolyl 4-hydroxylase subunit alpha 2)
- TNF (tumor necrosis factor)
- ZNF556 (zinc finger protein 556)
